autosomal recessive nonsyndromic deafness 70
Mus musculus, Alliance of Genome Resources disease annotations

An autosomal recessive nonsyndromic deafness that has material basis in mutation in the PNPT1 gene on chromosome 2p16.

Identifier: DOID:0110521
Synonyms: autosomal recessive deafness 70; autosomal recessive deafness 70, with or without adult-onset neurodegeneration; AUTOSOMAL RECESSIVE NONSYNDROMIC HEARING LOSS 70; DFNB70
Parent terms: is a autosomal recessive nonsyndromic deafness
Evidence codes: IEA electronic annotation

Associated genes (1):
- Pnpt1 (polyribonucleotide nucleotidyltransferase 1): implicated via orthology, IEA based on PNPT1 (Hsa)
